Bone_Marrow-naive b cell
Homo sapiens, Harmonizome dataset Tabula Sapiens Gene-Cell Associations

naive b cell from bone marrow associated with CL_0000788 (Tabula Sapiens)

Set type: cell type
Association: gene-cell type associations by differential expression of gene across cell types
Measurement: gene expression by RNA-seq

Genes (100):
- TTN (titin)
- PRPS2 (phosphoribosyl pyrophosphate synthetase 2)
- TPM1 (tropomyosin 1)
- MMP11 (matrix metallopeptidase 11)
- NREP (neuronal regeneration related protein)
- NRL (neural retina leucine zipper)
- AMY2B (amylase alpha 2B)
- EEF1A2 (eukaryotic translation elongation factor 1 alpha 2)
- AGMAT (agmatinase (putative))
- CSTB (cystatin B)
- RAB11FIP3 (RAB11 family interacting protein 3)
- GATM (glycine amidinotransferase)
- ERP27 (endoplasmic reticulum protein 27)
- TMEM38A (transmembrane protein 38A)
- TXNDC5 (thioredoxin domain containing 5)
- CNFN (cornifelin)
- SLC25A4 (solute carrier family 25 member 4)
- MLLT11 (MLLT11 transcription factor 7 cofactor)
- CRYZ (crystallin zeta)
- ACP5 (acid phosphatase 5, tartrate resistant)
- MACROD2 (mono-ADP ribosylhydrolase 2)
- EMC10 (ER membrane protein complex subunit 10)
- AKR1B1 (aldo-keto reductase family 1 member B)
- PFKP (phosphofructokinase, platelet)
- SCUBE3 (signal peptide, CUB domain and EGF like domain containing 3)
- FSD2 (fibronectin type III and SPRY domain containing 2)
- LPCAT1 (lysophosphatidylcholine acyltransferase 1)
- LRRK2 (leucine rich repeat kinase 2)
- PEG10 (paternally expressed 10)
- CRYL1 (crystallin lambda 1)
- SLC16A4 (solute carrier family 16 member 4)
- PPP1R12B (protein phosphatase 1 regulatory subunit 12B)
- GCHFR (GTP cyclohydrolase I feedback regulator)
- SNTA1 (syntrophin alpha 1)
- ISYNA1 (inositol-3-phosphate synthase 1)
- FDX1 (ferredoxin 1)
- TMOD1 (tropomodulin 1)
- SOX12 (SRY-box transcription factor 12)
- PRICKLE1 (prickle planar cell polarity protein 1)
- MDH1 (malate dehydrogenase 1)
- CD79B (CD79b molecule)
- STAG3 (STAG3 cohesin complex component)
- KCNQ5 (potassium voltage-gated channel subfamily Q member 5)
- SC5D (sterol-C5-desaturase)
- KCNIP2 (potassium voltage-gated channel interacting protein 2)
- DENND5B (DENN domain containing 5B)
- C5 (complement C5)
- MYH11 (myosin heavy chain 11)
- PDLIM5 (PDZ and LIM domain 5)
- HILPDA (hypoxia inducible lipid droplet associated)
- CCDC141 (coiled-coil domain containing 141)
- BDH2 (3-hydroxybutyrate dehydrogenase 2)
- SHMT1 (serine hydroxymethyltransferase 1)
- CD79A (CD79a molecule)
- TMEM79 (transmembrane protein 79)
- DECR2 (2,4-dienoyl-CoA reductase 2)
- CCDC28B (coiled-coil domain containing 28B)
- FTL (ferritin light chain)
- BANK1 (B cell scaffold protein with ankyrin repeats 1)
- CD200 (CD200 molecule)
- TRIM24 (tripartite motif containing 24)
- SUCLG1 (succinate-CoA ligase GDP/ADP-forming subunit alpha)
- USP28 (ubiquitin specific peptidase 28)
- SLC16A1 (solute carrier family 16 member 1)
- LACTB2 (lactamase beta 2)
- FMO5 (flavin containing dimethylaniline monoxygenase 5)
- FCER2 (Fc epsilon receptor II)
- TPMT (thiopurine S-methyltransferase)
- QDPR (quinoid dihydropteridine reductase)
- SVIL (supervillin)
- ELP5 (elongator acetyltransferase complex subunit 5)
- BNIP3 (BCL2 interacting protein 3)
- HVCN1 (hydrogen voltage gated channel 1)
- IFI6 (interferon alpha inducible protein 6)
- CHCHD10 (coiled-coil-helix-coiled-coil-helix domain containing 10)
- ANXA4 (annexin A4)
- PPP1R16A (protein phosphatase 1 regulatory subunit 16A)
- CTSH (cathepsin H)
- MAGEF1 (MAGE family member F1)
- PEPD (peptidase D)
- CFL2 (cofilin 2)
- CISD1 (CDGSH iron sulfur domain 1)
- HLA-DOB (major histocompatibility complex, class II, DO beta)
- PARP15 (poly(ADP-ribose) polymerase family member 15)
- ATP2A2 (ATPase sarcoplasmic/endoplasmic reticulum Ca2+ transporting 2)
- BTNL9 (butyrophilin like 9)
- HLA-DRA (major histocompatibility complex, class II, DR alpha)
- FAHD1 (FAH domain containing oxaloacetate decarboxylase 1)
- MAGED1 (MAGE family member D1)
- ARMCX2 (armadillo repeat containing X-linked 2)
- MSRA (methionine sulfoxide reductase A)
- PGM1 (phosphoglucomutase 1)
- ANKRD36C (ankyrin repeat domain 36C)
- ACO1 (aconitase 1)
- HLA-DMA (major histocompatibility complex, class II, DM alpha)
- TNNC2 (troponin C2, fast skeletal type)
- PDHA1 (pyruvate dehydrogenase E1 subunit alpha 1)
- HIGD1A (HIG1 hypoxia inducible domain family member 1A)
- TMEM97 (transmembrane protein 97)
- MBIP (MAP3K12 binding inhibitory protein 1)
